Organism: Homo sapiens
Source: ChEA3 tissue library, urinary
Content: genes co-expressed with the factor in samples of this tissue

Co-expressed genes (300):
ZCCHC3, SMARCD1, ZMYM3, HNRNPA0, PIP4K2B, SSBP3, COL26A1, TEAD2, SMO, RCOR2, EFNB3, ZBTB12, BCL9, HNRNPH3, NEO1, SALL2, MEX3A, H1-10, LRRC4B, MARCKSL1, PNMA8A, COPG2, SOX12, VANGL2, POLDIP3,
APEX1, SYNGAP1, EHMT2, PATZ1, ZNF423, TUBB2B, MAGED4B, EIF3L, CACNA2D2, HNRNPL, NLGN2, MACROH2A2, CIB2, NFATC4, WDR6, MDK, PKDCC, DGKK, KDM2B, ITM2C, SPSB4, CASC3, CA11, SMARCB1, PTMS,
DCAF7, HNRNPA1, FAM171A2, PLCG1, PIANP, QARS, ADGRL1, SELENOV, BRSK1, FGD1, C20orf96, USP11, UNC119, PABPN1, GOLGA2P7, JPH4, ATXN7L3, PTOV1, MLLT1, CDH20, RTL6, DTX3, NR2F1, PCDHB15, CACNG5,
WT1, DLG4, RTL5, CUL7, FBN3, ATN1, NASP, ILF3, PTK7, ZNF618, CCDC8, AUTS2, CLIP3, CRIPTOP7, GPRASP2, CBX1, TGIF2, IL17RD, UNK, EMILIN3, TBKBP1, HEPH, EMID1, CPSF7, STMN1,
KHDRBS1, PSIP1, TCAF1, TMEM98, SIX5, PCGF2, DVL2, USP22, OLFM2, SF1, AC009336.19, FOXC2, ATAT1, EFS, MFAP2, SLC32A1, EVL, PRR36, PLEKHG2, SEPTIN3, MAML1, CTDNEP1, TUBB, AKAP8L, RBM4,
ARID3B, CCAR2, COL2A1, SALL1, CNIH2, SPINDOC, BAG6, CACHD1, GPC3, HNRNPA2B1, MTA1, INPPL1, ZNF362, FZD7, ZNF300, ADAMTS15, CBX2, INPP5F, ACIN1, HNRNPD, SEPHS1, SNRNP70, HTR6, ZNF384, TSPYL4,
SAMD11, GPR173, HNRNPUL2, GLT1D1, DOC2B, PDZD4, SMARCD3, UNC5D, NREP, PCDHGC3, DPYSL4, GABBR1, VASH1, PCED1A, NYNRIN, WASF3, ZC4H2, B4GALNT4, FUS, BAHCC1, DCAF15, ERF, DCAF5, IP6K2, RING1,
RXRB, TAF15, PHC1, AAAS, HOXC4, CTDSP2, HSDL1, NCAM1, FOXP4, CTPS2, PNMA3, CTBP2, BTBD2, CRTC1, GYG2, TMEM221, GLI1, TFCP2, ST8SIA2, DBN1, HOXD10, CRMP1, SHC2, SMARCE1, HAPLN4,
NR2F2, TCF7L1, UNC5C, MATCAP1, IFT140, PLPPR3, TSC2, PNMA1, CTXN1, LMX1B, IGDCC3, RBFOX2, TRIL, ATXN7L3B, HOXD11, ROR2, ZBTB5, CNTFR, PAX2, MTA3, RCC2, BOD1, XRCC1, MSL1, SMARCA4,
PNMA8B, UBE2I, GDI1, HNRNPA3, NME4, MKS1, TSTD2, GRIK5, AGBL5, BMP7, AC138969.4, MED24, ADAMTS7, ATXN2L, TCF3, DCHS1, MAGED2, SLC29A2, KCNH2, CASP9, ARHGAP33, ZBED3, IST1, PJA1, PHF21B,
KLHL14, KDM1A, FIZ1, BMF, NT5DC2, DXO, SRRT, GNAS, WBP11, SLC35E2B, IGF2BP2, NAB2, RPL31, ZNF467, GDF11, CARM1, LLGL1, ALDH1A2, DACH1, ZFTA, CALM3, RET, MAGED1, CECR2, CRYGEP,
LRP4, RPL23, ZMAT4, RPL10A, RBM10, BNIP3P9, SRF, SEMA6C, WDR86, CPXM1, HSP90AB1, GNL1, C14orf132, TSPOAP1, PTBP1, ZNF48, SEPTIN5, ANP32A, TRIM28, AGER, U2AF2, TMEM94, EBF4, SINHCAF, GANAB

Transcription factor: PBX2 (PBX homeobox 2)
